# adenosine deoxyribonucleotides de novo biosynthesis

Organism: Homo sapiens
Source: HumanCyc, ConsensusPathDB

Genes (12):
NME7, NME1, RRM1, RRM2B, NME1-NME2, NME4, NME2P1, NME6, NME3, NME5, NME2, RRM2
